Bilateral triphalangeal thumbs
Homo sapiens, Human Phenotype Ontology gene annotations

A bilateral form of triphalangeal thumb.

Identifier: HP:0005707
Synonyms: Bilateral digitalized thumb
Parent terms: is a Triphalangeal thumb

Genes with this phenotype in their diseases (3):
- ATP6V1B2 (ATPase H+ transporting V1 subunit B2): autosomal dominant deafness - onychodystrophy syndrome (OMIM:124480, 1/1)
- FGFR2 (fibroblast growth factor receptor 2): LADD syndrome 1 (OMIM:149730)
- PIGF (phosphatidylinositol glycan anchor biosynthesis class F): onychodystrophy, osteodystrophy, impaired intellectual development, and seizures syndrome (OMIM:619356, 1/2)
